maintenance of protease location in mast cell secretory granule
Macaca mulatta, Gene Ontology annotations

A process in which a protease is maintained in a secretory granule in a mast cell and prevented from moving elsewhere.

Identifier: GO:0033373
Synonyms: mast cell protease retention
Parent terms: is a maintenance of protein location in mast cell secretory granule; part of protease localization to mast cell secretory granule
Aspect: biological process
Evidence codes: IBA biological aspect of ancestor; IEA electronic annotation

Genes annotated directly (1):
- SRGN (serglycin): involved in, IBA; IEA
